Organism: Mus musculus
Source: MSigDB 2026.2.Mm, Mammalian Phenotype Ontology

Members (137):
- Abcb11 (ATP-binding cassette, sub-family B member 11)
- Adgrg5 (adhesion G protein-coupled receptor G5)
- Adipor1 (adiponectin receptor 1)
- Agl (amylo-1,6-glucosidase, 4-alpha-glucanotransferase)
- Alms1 (ALMS1, centrosome and basal body associated)
- Ampd2 (adenosine monophosphate deaminase 2)
- Ankhd1 (ankyrin repeat and KH domain containing 1)
- Ap4e1 (adaptor-related protein complex AP-4, epsilon 1)
- Aqp1 (aquaporin 1)
- Arhgap30 (Rho GTPase activating protein 30)
- Arhgef18 (Rho/Rac guanine nucleotide exchange factor 18)
- Atp5mk (ATP synthase membrane subunit k)
- Bach2 (BTB and CNC homology, basic leucine zipper transcription factor 2)
- Barx2 (BarH-like homeobox 2)
- Cadps2 (Ca2+-dependent activator protein for secretion 2)
- Cant1 (calcium activated nucleotidase 1)
- Capn12 (calpain 12)
- Cbr2 (carbonyl reductase 2)
- Cbx6 (chromobox 6)
- Ccpg1 (cell cycle progression 1)
- Cd1d1 (CD1d1 antigen)
- Ceacam3 (CEA cell adhesion molecule 3)
- Chaf1b (chromatin assembly factor 1, subunit B)
- Chd9 (chromodomain helicase DNA binding protein 9)
- Chic2 (cysteine-rich hydrophobic domain 2)
- Cib3 (calcium and integrin binding family member 3)
- Cibar1 (CBY1 interacting BAR domain containing 1)
- Cisd2 (CDGSH iron sulfur domain 2)
- Cog6 (component of oligomeric golgi complex 6)
- Col1a2 (collagen, type I, alpha 2)
- Col4a3 (collagen, type IV, alpha 3)
- Col4a5 (collagen, type IV, alpha 5)
- Cpa1 (carboxypeptidase A1, pancreatic)
- Cyb561 (cytochrome b-561)
- Cyba (cytochrome b-245, alpha polypeptide)
- Cybc1 (cytochrome b 245 chaperone 1)
- Daam2 (dishevelled associated activator of morphogenesis 2)
- Duoxa2 (dual oxidase maturation factor 2)
- Elovl6 (ELOVL fatty acid elongase 6)
- Emcn (endomucin)
- Epg5 (ectopic P-granules 5 autophagy tethering factor)
- Erlin2 (ER lipid raft associated 2)
- Fbn2 (fibrillin 2)
- Fgf22 (fibroblast growth factor 22)
- Firrm (FIGNL1 interacting regulator of recombination and mitosis)
- Fkbp10 (FK506 binding protein 10)
- Gatm (glycine amidinotransferase (L-arginine:glycine amidinotransferase))
- Gba1 (glucosylceramidase beta 1)
- Gdap2 (ganglioside-induced differentiation-associated-protein 2)
- Gimap6 (GTPase, IMAP family member 6)
- Gja8 (gap junction protein, alpha 8)
- Glra2 (glycine receptor, alpha 2 subunit)
- Glt8d2 (glycosyltransferase 8 domain containing 2)
- Gna11 (guanine nucleotide binding protein, alpha 11)
- Gnao1 (guanine nucleotide binding protein, alpha O)
- Gosr2 (golgi SNAP receptor complex member 2)
- Gria1 (glutamate receptor, ionotropic, AMPA1 (alpha 1))
- Herc1 (HECT and RLD domain containing E3 ubiquitin protein ligase family member 1)
- Hr (Hr, lysine demethylase and nuclear receptor corepressor)
- Ide (insulin degrading enzyme)
- Ints9 (integrator complex subunit 9)
- Itch (itchy, E3 ubiquitin protein ligase)
- Itsn1 (intersectin 1 (SH3 domain protein 1A))
- Izumo1r (IZUMO1 receptor, JUNO)
- Jmjd7 (jumonji domain containing 7)
- Kcnj6 (potassium inwardly-rectifying channel, subfamily J, member 6)
- Kctd1 (potassium channel tetramerisation domain containing 1)
- Kmt2d (lysine (K)-specific methyltransferase 2D)
- Lepr (leptin receptor)
- Lrba (LPS-responsive beige-like anchor)
- Man2a1 (mannosidase 2, alpha 1)
- Mib2 (mindbomb E3 ubiquitin protein ligase 2)
- Mllt3 (myeloid/lymphoid or mixed-lineage leukemia; translocated to, 3)
- Mphosph9 (M-phase phosphoprotein 9)
- Mug1 (murinoglobulin 1)
- Mybpc3 (myosin binding protein C, cardiac)
- Ncaph2 (non-SMC condensin II complex, subunit H2)
- Ncf4 (neutrophil cytosolic factor 4)
- Neto2 (neuropilin (NRP) and tolloid (TLL)-like 2)
- Nfkb1 (nuclear factor of kappa light polypeptide gene enhancer in B cells 1, p105)
- Nrgn (neurogranin)
- Nrxn1 (neurexin I)
- Nsun2 (NOL1/NOP2/Sun domain family member 2)
- Oat (ornithine aminotransferase)
- Pak2 (p21 (RAC1) activated kinase 2)
- Pax5 (paired box 5)
- Pcsk2 (proprotein convertase subtilisin/kexin type 2)
- Pcsk9 (proprotein convertase subtilisin/kexin type 9)
- Pdzd8 (PDZ domain containing 8)
- Pfn1 (profilin 1)
- Phyh (phytanoyl-CoA hydroxylase)
- Pitx3 (paired-like homeodomain transcription factor 3)
- Plaat1 (phospholipase A and acyltransferase 1)
- Pramel31 (PRAME like 31)
- Prdm4 (PR domain containing 4)
- Prkab1 (protein kinase, AMP-activated, beta 1 non-catalytic subunit)
- Prrt2 (proline-rich transmembrane protein 2)
- Prss3b (serine protease 3B)
- Pzp
- Rap1gap (Rap1 GTPase-activating protein)
- Rbm39 (RNA binding motif protein 39)
- Rbpjl (recombination signal binding protein for immunoglobulin kappa J region-like)
- Relb (Relb proto-oncogene, NFKB subunit)
- Retreg3 (reticulophagy regulator family member 3)
- Rnf145 (ring finger protein 145)
- Rnf157 (ring finger protein 157)
- Rragc (Ras-related GTP binding C)
- Scn4a (sodium channel, voltage-gated, type IV, alpha)
- Sfpq (splicing factor proline/glutamine rich (polypyrimidine tract binding protein associated))
- Shmt1 (serine hydroxymethyltransferase 1 (soluble))
- Sidt2 (SID1 transmembrane family, member 2)
- Sik3 (SIK family kinase 3)
- Slc16a2 (solute carrier family 16 (monocarboxylic acid transporters), member 2)
- Slc25a10 (solute carrier family 25 (mitochondrial carrier, dicarboxylate transporter), member 10)
- Slc29a3 (solute carrier family 29 (nucleoside transporters), member 3)
- Slc38a10 (solute carrier family 38, member 10)
- Slco1b2 (solute carrier organic anion transporter family, member 1b2)
- Snca (synuclein, alpha)
- Spryd3 (SPRY domain containing 3)
- Susd6 (sushi domain containing 6)
- Sytl1 (synaptotagmin-like 1)
- Tbc1d22a (TBC1 domain family, member 22a)
- Tmem127 (transmembrane protein 127)
- Tmprss15 (transmembrane protease, serine 15)
- Tram2 (translocating chain-associating membrane protein 2)
- Ube2j1 (ubiquitin-conjugating enzyme E2J 1)
- Ush1c (USH1 protein network component harmonin)
- Usp54 (ubiquitin specific peptidase 54)
- Vamp8 (vesicle-associated membrane protein 8)
- Vps13c (vacuolar protein sorting 13C)
- Wac (WW domain containing adaptor with coiled-coil)
- Wbp2 (WW domain binding protein 2)
- Wdr45 (WD repeat domain 45)
- Wfdc2 (WAP four-disulfide core domain 2)
- Xdh (xanthine dehydrogenase)
- Zfp341 (zinc finger protein 341)
- Zmym4 (zinc finger, MYM-type 4)

Gene set: MP_ABNORMAL_CIRCULATING_AMYLASE_LEVEL
any anomaly in the concentration of a group of amylolytic enzymes that cleave starch, glycogen, and related alpha-1,4-glucans in the blood
Exact source: MP:0008804
